Disease: avascular necrosis of femoral head, primary, 1
Species: Homo sapiens
Database: GenCC gene-disease validity submissions
Identifier: MONDO:0054550

Genes (1):
- COL2A1 (collagen type II alpha 1 chain): strong (autosomal dominant, Labcorp Genetics (formerly Invitae)) PMID:150600 PMID:15930420
